# SNU-387

Organism: Homo sapiens
Source: Harmonizome dataset Klijn et al., Nat. Biotechnol., 2015 Cell Line Gene Expression Profiles
Set type: cell line
Association: gene-cell line associations by differential expression of gene across cell lines
Measurement: gene expression by RNA-seq

High expression (812):
C11orf24, RAB1B, PELI3, YIF1A, GMPPA, KLC2, NDUFS8, CDK2AP2, PITPNM1, MIR4691, PPP1CA, DPP3, FAM168A, LRFN4, LRP5, RIN1, BRMS1, TOP6BL, ZDHHC24, RBM4B, TCIRG1, KDM2A, SPEG, RAD9A, POLD4,
AIP, PC, NDUFV1, SEC13, RPS6KB2, OGG1, WDR13, ARAF, BBS1, ARAP1-AS2, B3GNT1, ATG9A, CAPN7, RBSN, CPT1A, MRPL11, HDLBP, GNAT2, RCE1, CCS, TADA3, ARAP1, CIDECP1, CARD19, ANAPC15,
PGM3, BTD, ABLIM3, IGHMBP2, CLPB, PPP6R3, DNAJC25, RNF121, LOC100506870, FAM219A, KMT5B, SYNJ2, LRTOMT, THUMPD3-AS1, CORO1B, LOC100130987, POLN, XRRA1, IL17RC, TMEM43, CRELD1, CREB3, C17orf107, SLC71A3P, CHKA,
CYP20A1, AZI2, CLCF1, FGD5-AS1, PDCD6IP, LAMP2, FZD7, ATP2B4, DPH3, IL18BP, RAF1, GBF1, CRTAP, PRKCA, CATSPER3, TBC1D25, KCTD21-AS1, RNF24, ATP7A, ANKRD13D, GNA11, CDC25B, MLLT1, SNX3, EOLA2-DT,
EBP, PLP2, DNAJC25-GNG10, P4HA2, STAM2, KCTD14, LTO1, DNAJB2, GCNT1, IQSEC2, NINJ1, ROR1, LTBP1, ZFYVE28, SNTA1, SPC24, UBOX5-AS1, UNC93B1, MAP3K3, FTSJ1, SPACA6, SH3GLB1, ARPC4, SYTL4, NUMA1,
TICAM2, TNXB, NREP, YIPF5, HDAC6, RASA1, DYNC1LI1, CCDC9, STARD4-AS1, LSMEM1, TMED7-TICAM2, LAMTOR1, MAGED1, AGPAT4, CCDC102B, TMEM8B, FKBP15, TMEM134, EVI5, KCTD21, ARHGEF17, GORASP2, SLC38A12, GLB1, CAMK1,
ABCB6, TPCN2, PORCN, VEGFA, MRPL21, RTL8C, AAMDC, ARPC4-TTLL3, PLXNA3, ALDH3B1, YIPF2, HSPA1L, SLC22A23, TEX28, ZNF575, TBC1D5, CHRNE, PLPPR2, TMEM220, TAB2, TLN1, P4HB, AP5S1, SH3GL1, E2F7,
TATDN2, DNPEP, AP2A1, TFE3, EMC3, SLC9D1, LOC100287837, ATG5, ACER3, FAH, HPCAL1, ATXN1, ARL13A, ERCC6, LOC143188, POFUT2, DCTN3, NOMO2, ZFAND2B, MMP24, PGBD1, RAET1G, NAV1, XKR8, BIN1,
SNX7, DYNLT3, HDAC11, ECE1, RAB6A, HRH1, RAET1E-AS1, RAPH1, RSU1, ZDHHC16, PTPN14, UBE2E3, CKAP2L, THAP12, RRAS, SLC12A8, CYP1B1, LSM3, USP35, SPECC1, FLACC1, LMNA, UTRN, RHOBTB3, CNPPD1,
NFIC, TIAM2, NPFF, NR2C2, INVS, ARHGAP24, RNF169, PNPLA6, SMIM29, UBOX5, MTMR14, KANK2, BRPF1, CUL7, QTGAL, FAM120B, UCP3, CDC42BPA, ASAP3, JOSD2, OLFML2A, S100A3, P3H1, MARCHF3, RASGRF2,
NPR2, ZNF664-FAM101A, TGFBR1, VASN, ABHD12, TPST1, SETD5, TXNDC15, H6PD, CREB3L1, MYDGF, HJURP, CALHM2, RAB11B-AS1, USP40, FTX, ITIH4, DNAAF9, LOC100128105, PRAF2, AHI1, SLC35A2, DXO, CA9, LOC401052,
RBM44, LOC338667, CDKN2D, CNN3, PAPPA, LMAN2L, APMAP, RAB23, SLC9A6, ATG7, RAB11B, TUBA4A, GINM1, SEC24A, KDELR2, UXT-AS1, PDE5A, COL12A1, SEPTIN2, PLIN3, CDON, SCG2, NRM, SLC6A6, WFDC3,
CTTN, GHRL, FKBP7, VCAN, ADCY9, FHOD3, SRGAP2B, STT3B, G6PD, LOC646021, DIPK1A, SLC9A7, SPAG8, TTLL7, MIR4746, PTPRE, NIPSNAP3A, TESK1, SEC61B, PLOD1, MAPK7, SPCS2, LOC730098, SMPD4, PTPRK,
MIR637, POLD3, PPFIA1, MIR324, C6orf89, LOC100133039, CNN1, PTPRM, BTN3A3, KIFC1, BNIP3, GHRLOS, SLC25A43, PIGO, PRXL2C, DCBLD1, NXN, RHEB, CSF1R, PTGR1, FRMD4A, RUNX2, KIF7, ZNF674-AS1, DLGAP4,
PJA2, LMF2, STC2, YIPF3, TMEM151A, AP1M1, JMJD6, SLC10A3, AHR, PRR34, UGGT2, FADD, PCMT1, RABAC1, SLC39A7, TRAPPC1, USE1, SCMH1, TP53I13, ABCC10, DISP2, RECK, SNHG28, MED16, RING1,
MAVS, PGM1, IL11RA, SPATS2L, CAST, CDIPT, THBS1, PITPNM2, MYLK2, LINC00933, POLR2J2, CCDC107, POLR2J3, COLGALT1, CMTM6, OGFRL1, CUEDC1, VEZF1, GRK2, LDHAL6A, CD160, LINC01176, SNX18, PPME1, H3-5,
ABCC4, SLC30A5, RELT, LPIN3, WWC3, NGFR, ARHGDIA, SULF2, GARIN1A, BMAL1, CDK16, GPKOW, PRKACA, FAM174C, METTL6, POTEJ, TCF19, BST1, LOC100129216, AHRR, ELK1, MPV17L2, TNFSF4, FAM114A1, GGACT,
FTO, NUDT8, COPB2, MPP1, WHR1, MAP1LC3A, TMEM158, NBEAL1, LRFN3, SYT15, ERCC6L2-AS1, PIP5K1C, OPTN, MAGT1, MBOAT7, LINC00115, CIDEC, IGF2R, STK25, PAOX, ZSWIM9, THAP8, TGFBR2, MTCL2, RGP1,
ITGA2, PPP1R11, DPYD, CIC, TMEM214, FAM50A, TBC1D8B, SUN2, PPP2R5D, ALS2, MIR4667, CEP89, BLZF1, SPARC, TBC1D20, CTDSP1, TUBGCP2, PRR34-AS1, LARP6, BICD2, SPDYE1, DST, GBP2, UBE2Q2P1, GFPT2,
ADCY10P1, SLC35B3, COG1, CSF1, SKIC2, MAGED2, SLC31A1, LOC100133286, TAGLN2, SCAMP4, PRRC1, GBE1, B4GALT1, PYCR1, INPPL1, DISP1, MBNL2, GPC1, PLXNA1, GLB1L, CTSZ, EPN1, POTEI, PLEKHA3, LOC100133315,
IL6ST, SEC24D, SRGAP2, VKORC1, PLEKHG4, MIGA1, MSANTD3, MXD3, ADD3-AS1, SCRN2, LDLRAP1, LILRB3, DEGS1, EDEM2, RPS6KA2, GDPD5, HDAC4, CROCCP3, TMED1, BCLAF3, LINC00852, KCNMB3, DNAAF8, PHF1, CLDND2,
PRNP, METTL26, NRP1, LOC100653061, NBPF12, IPO13, SPON2, CDRT4, PDIA6, GAS6, COL5A1, CHN1, KIF4B, MIR570, COPZ2, ZNF70, PGK1, FTL, RRBP1, LOC100287896, MIR3615, IDH3G, EPHB2, TRAM2, RETREG2,
MARCKS, SHB, CTSD, RNPEPL1, CCNQ, EPB41L2, LOC100288162, CALR, TGFB1, LINC03124, CD99L2, OGFR, MIB2, SFXN3, PPARD, CRISPLD2, CCDC22, SDF4, SLC25A18, LOC407835, SMARCAL1, CARNS1, EIF4E2, BRK1, TIMP1,
CYP2S1, TSC22D1-AS1, ALKBH7, TM9SF2, CDC26, IRAK2, SLC1A1, ANGPTL4, TMED9, ACTR1A, SAMD9L, ANAPC11, SUV39H1, GALK1, CHLSN, TMEM185A, ZNF674, SLC35E1, ARR3, SP140L, MIR671, MGAT1, SLC12A9, DPYSL3, PGBD3,
IQSEC1, ATP6V1C2, FUCA2, UPB1, KDELR3, HSPA1A, TXNDC5, BLOC1S5-TXNDC5, GZF1, LOC100506990, TBC1D9B, LRRC59, LOC730081, LIN37, PPP1R27, VPS16, NQO2, WASF2, TVP23C-CDRT4, TLCD4-RWDD3, UPK3BL1, STAB2, QPCTL, UXT, BTN3A2,
COPS9, SMPD1, PROCR, ZNF608, MEA1, STEAP3, MVB12A, BAG3, BTN3A1, ANKRD28, ATOH8, REX1BD, NOMO1, LOX, CD151, APLN, KIF13A, ABI3BP, LOC100506459, SERPINB6, FAM86DP, FAM156A, FAHD2A, FLJ42351, CHPF2,
FITM2, ECPAS, BAG6, CD58, GBP3, MZT2B, HSPB6, NADSYN1, TPGS2, COL5A2, GALNT2, NANS, ATP11A, GOLGA3, THUMPD3, ABCC3, ZBTB4, CCDC87, SLC17A5, KLC4, GABPB2, LOC100505991, LOC100506124, INSIG2, ENOX2,
SLC22A4, SLC60A2, EMD, CAPN10, SPCS2P4, GNG10, KIAA1549, RXRB, COLEC11, GRHPR, VANGL1, SLC39A13, PRAG1, TTYH2, CNPY3, FLNA, MED8, THRA, MIR3936HG, SSH3, BCL3, MXRA7, VAMP5, NAIP, EVI5L,
AFDN, KATNAL1, COA4, APBB3, LRP11, PRSS53, VCP, MSL3B, MTCP1, RCN1, GPX4, IMPDH1, NIPSNAP3B, ALG14, MOSPD1, LOC100129046, MPC1, GXYLT2, NDUFC2-KCTD14, ITGA3, TMEM120A, SLC25A51, UVRAG, PRECSIT, LOC100507460,
BMP1, C4A, SCML1, SLC13A4, CBR1, ANPEP, MKRN2, CD99, CNPY4, CNIH3, PALLD, SNORD45C, HCG27, C4B, LGALS1, ARL4C, CCDC162P, CRPPA, CAMKK1, BTN2A1, ME1, ABHD17A, PCNT, EPOR, C4B_2,
ADGRG4, ADGRE5, HLA-J, CMC4, NFKBIL1, PIN1, SH3KBP1, MSMP, AOX1, UBXN6, CKAP4, GNA12, TMCO4, GBP1, CENPI, NR3C1, FANCC, SERINC1, PTPRCAP, FLT3LG, CCDC124, MORF4L2, FNDC3B, MIR3620, LINC01963,
ZCCHC24, B3GNT9, PLOD2, PLXNB3, C1QTNF12, KIAA1328, AGPS, AK4, PPP2R5B, HLA-A, DEMA1, RABEP2, CUL9, DCAF10, UBAP1, CKS2, JUND, UACA, RP2, ZNF335, A4GALT, RASA3, GOSR2, FAM3C, LRP5L,
APBA3, CEP250, ERAP2, CCDC9B, MIR2110, GPR157, SNX12, MIR210HG, ARFGAP1, CEP57L1, PIGZ, LYG1

Low expression (762):
FAR1, FBXL17, LPAR2, TAF4B, SLC4A5, GPAM, HPD, MRRF, MTHFD2, MRPL39, CFAP298, SET, FOXC1, CCT8, TEX9, WWOX, ITPKB, SURF1, HOMER1, ZNF430, PTCD3, ALDH5A1, UNC79, REXO4, EXOSC2,
ENTR1, ROPN1L, CCNB3, TMEM192, DDX31, SETMAR, DNAAF2, CA11, NDUFV3, METAP2, INTS14, ADAMTS13, RBM25, FAM86FP, LRRC8B, NOAZFP, GATC, ARPC5L, C9orf78, MIS18A, ZNF160, SUPV3L1, PMPCA, PPP6C, MIR4271,
RPS17, ATP5PF, TSFM, TIMCC, TBC1D30, BRAP, CACHD1, TTF1, ARF2P, FLJ13224, CFAP53, PAXBP1, WDR43, LIAS, MED28, CPSF2, SURF6, KLHL8, CCDC51, ATXN7L3B, CNBP, ACTR3B, B3GNT2, E2F5, ZNF714,
CCT2, MDH1, NAA25, JMY, RPL7A, SLC25A3, BEGAIN, ZNF888, TMC6, SLC25A41, ADAM11, LRBA, CIPC, RPL41, SPRING1, LYG2, ZNF675, PLEKHH2, TMEM33, ATP5F1B, GPHN, DDX55, FAM43A, NHSL1-AS1, PBX4,
STX18-AS1, SDAD1, HOXA3, URB1-DT, FBXW2, CEBPZ, EPOP, SBNO1, APEX1, FAM47E, SCAF4, TMEM203, CHURC1, ZMYND12, TRNT1, PARP8, NOC3L, NFATC1, GUF1, SMARCC1, C3orf62, CRACD, KBTBD8, TRUB2, GCSAM,
HMGA1P4, NAT10, MNAT1, TCAP, URB1, IFNAR2, CRHR1, HIGD1A, BDH1, SDHAF3, IL17D, GTF3C4, EXOSC7, DHX15, RAB36, BAZ1A, SINHCAF, GPLD1, MRAP, PNPT1, SMARCA5, ZBTB6, AAGAB, ZNF740, MRPL42,
RAPGEF5, SYCP2, FAM86EP, UBR5, ZNF195, C11orf65, RAB29, SLC2A13, ZDHHC11B, GPC2, METTL14, SEPSECS, RBM18, SURF2, RSL1D1, CCAR1, SPOUT1, EIF3H, CHRNA3, ANP32A, NFXL1, AIMP1, PLEKHG5, UNG, CCDC59,
ATP1A3, PA2G4, LCLAT1, ICA1, CCDC88C, SLC30A3, ADM5, CHST6, ARAP2, CDH26, ZNF816-ZNF321P, CHIC1, TXNL4B, DAB2IP, ZNF320, MAPKAPK5, CDC25A, PIK3AP1, ASB6, VPS33A, KHDC1, SNORD15A, KCNMB4, PRMT5-AS1, RPL6,
PCLO, ACP1, TIMM9, NACA, SCML2, ZNF85, MIR600, NAA15, NR4A1, ATAD1, EIF3J, TFAM, TRMT10C, THUMPD2, PATZ1, CHRNA5, CPSF3, OSBP2, UNC119B, MARCKSL1, GTF2H3, TMEM135, CDK2, NAF1, MRPS2,
LRPPRC, CYRIB, KCTD15, ATP6V0A2, AIF1L, GNL3, PPP1CC, EIF3E, ZNF23, PSMB7, RNF41, LOC100288181, LINC02210, PTPN13, ZNF200, STRBP, QTRT2, TIPIN, SYDE2, MLF1, TPK1, CSRNP2, CERS6, MPHOSPH10, RPL12,
LOC100129931, ARF3, RPS24, RPP14, RRN3, C8orf33, ABCA12, ETNK1, MBOAT2, POLR3A, LACTB2, ZBTB43, SUPT16H, TERF1, MYB, PNP, PRR5-ARHGAP8, YARS2, GMDS, PPARGC1B, IL27RA, GDPD1, FUT1, DNAJC12, UBE2N,
CDH23, ZNF821, TGS1, ABCE1, OGFRP1, ANGEL1, ALKBH1, ATP8A1, COG8, ATG14, RFWD3, SNORA65, WDR48, STAU2, RFC5, SLC12A2, DCP1A, PDF, GABPA, UBE2E1, SMIM22, KIRREL2, PPP1R3D, LOC100130705, RPL3,
GTF3C5, LTK, NUDCD1, SLC10A5, SOCS4, VASH1, DENR, NKAPD1, KARS1, C12orf43, RAD54B, ELAPOR2, DIABLO, WDR82, RGS16, CCT7, UTP25, LOC401127, RRS1, RPL35, FBXO41, TCAIM, FGFR4, SLC25A25, TBCK,
DDX21, SPATA17, MCIDAS, SYBU, MRPL13, CLHC1, TBC1D14, LYAR, TMX2, RNF34, LOC286190, MRPL15, PKDREJ, UTP4, PRMT3, MOB1B, RIMKLB, ENDOG, RAVER2, NIP7, IST1, MPP2, FAM53A, PLLP, NPL,
SEMA6A, HCG11, RUNDC3B, CCDC85C, ETAA1, LARP4, DNA2, CAGE1, SLC24A5, CDK18, PAICS, C8orf76, PGAM5, NETO2, RPL8, VESTAR, ZFAND1, DHX30, CAND1, NEMF, SYNE4, SUDS3, CNOT2, CCT4, CLUL1,
PRMT5, A1BG-AS1, SCYL2, PDE6B, PPHLN1, NUP107, RANBP2, SNORD36B, GALNT6, PRIM1, RPL29, NEK4, NTMT1, RAN, BMS1, M1AP, RPS6KA1, GPAT2, MTHFD1, RPL34, CLSTN3, CCDC43, NLGN3, ATP6V1D, SNX10,
PRSS54, LOC285074, SNAI3, NDUFS3, WDR5, AP1AR, PTPN11, ABCG5, FAM86HP, LYPLA1, EIF2S1, RUVBL1, YTHDC1, SRSF9, LRRK1, FIP1L1, ZNF816, CYB5R2, SLMAP, MYCL, LOC100653137, LARP1B, INTS8, ARHGAP27, ZNF7,
SIGLEC10, DIP2B, POLB, MT-TR, ANKRD46, PRR5, DTD2, EIF1B, VRK1, ARHGEF9, TWNK, BCL7A, ZNF594, SLC29A3, SARNP, MT-TG, MSI2, DENND1A, FBXW7, TNKS2-DT, ASB7, BBLN, U2SURP, SLC16A8, MSH2,
DDX28, DIPK1B, MDM2, TMEM150C, KDM7A-DT, MIR4700, NOB1, PRMT7, CEACAM1, NUP214, N4BP2, RPL9, MYEF2, NDUFA8, PFDN5, MIR548D1, GPN1, AIRIM, HELLS, POU6F1, DEPDC4, RAB11A, PPP3R1, BAIAP2L2, TMT1B,
BAG5, SNRPF, UTP23, PPP1R13B, RANBP17, MAPKAPK5-AS1, ZNF710, DNMT3A, LARGE2, PDCD7, SELENOI, ZNF721, SNW1, ACTR6, YEATS4, MRPL19, RPL35A, HEMK2, SPRYD4, USP15, ENOPH1, OSGEP, CFAP418, SNHG15, CEP83-DT,
ATAD2, CHD8, TAF2, PDCD11, LARS2, RSL24D1, RRP1B, LRRC37A4P, ZFP90, BIK, DHODH, ZNF839, DEPTOR, NIPSNAP1, NOP14, ZNF273, NUP50, TOP2B, MIR4793, MISO1, GPR137B, EIF3M, SNORD36A, TOB2, OCIAD1,
GMDS-DT, PPAT, CEL, TRMT5, MRPS35, NGDN, ARL8B, USP16, FEZ1, PPM1G, MAN1B1-DT, CDK9, IMMP2L, B3GNT4, GATM, GART, TRIAP1, ZNF146, NOP14-AS1, PPP2R1B, GAREM2, DCAF1, GPR62, ZNF713, USP39,
SLC4A8, HOMER2, NDUFA12, ZNF695, POP1, HNRNPC, COX19, MT-TH, DDX1, COMT, LOC100507373, PEX5, SLC25A26, ARL14EP, RPS7, ZNF589, MERTK, PEX1, RWDD2B, PHF5A, PSME3, ACTR8, C3orf52, TSPAN12, RSRC2,
TMEM51-AS1, PACRGL, SYNGR1, ZNF79, NDUFA9, PAPOLG, B4GALNT3, PPIF, SUMF1, APRT, ECD, POC1B, AQR, CDNF, IQCK, MRPS16, N4BP3, ERH, ANKRD17, KRABD5, CCDC183, CYB5B, H4C16, ELOVL7, NKAIN1,
HAS3, SS18L2, KTN1-AS1, RNU7-1, HOOK1, NYNRIN, NUP188, RC3H2, MED6, CASS4, ARID2, ZNF638, SH3BGRL2, NT5C1B, YBEY, SPCS1, ZFHX2, GSTZ1, NDUFB5, GTF3C2, ZDHHC11, COQ4, KICS2, ADGRL1, BFSP2,
SLIRP, ZNF497, NUP37, PHC1, LOC643387, NEMP1, ZNF763, CSPP1, ZNF783, NIFK-AS1, SYNC, CILP2, CARMIL2, FLVCR1, FAM117B, GRIN1, PMS2, EIF2B1, NIFK, ADCK1, TAF1D, KRAS, PLPP2, TFR2, ZNF620,
TASOR, CCDC183-AS1, ESRRA, RXYLT1, FAM222A, TIMELESS, TKFC, SF3B2, FKBP4, SNORD36C, STK26, AEN, KANSL2, SHF, TFAP4, RHNO1, SF3B3, NECAP1, BCDIN3D-AS1, CPSF6, ANAPC7, INTS13, SCD5, ZMYM2, TOR1A,
MIEF1, RESF1, NOP2, RCC2, CFAP263, RHPN1-AS1, CENPU, ZNF664, MIR4761, PARG, CCDC13, MIR423, IMPDH2, USP2-AS1, WDHD1, EBAG9, LOC100507291, OTX1, ZNF431, RPL4, CELSR3, RABGAP1, RAB11FIP4, AMBRA1, FANCF,
LOC400927, WASHC5, SLC12A2-DT, ANKRD31, SLC39A8, RPL15, SNX6, GDF11, GAL3ST4, ESPN, NOL11, BRSK1, TMEM170A, GPATCH4, FAHD2CP, CCNB1IP1, RMI2, UBAC1, MAK16, DLST, PRORP, FAM78A, EPB41L5, SEPTIN3, ARHGEF16,
RTN4IP1, ACVR1B, SRPK1, ZNF770, SDHAF2, LOC100507053, CDH3, ZNF92, EPN2, PHB2, MTERF3, PLCH1, PEX13, CTNNB1, CDK4, DDX52, LIPE, CFL1P1, ZSCAN12P1, MIF4GD, TMEM68, MCF2L, SNRK, POLR2B, SMARCAD1,
GMIP, TTI2, RAD51B, SGO1, EPCIP-AS1, KLHL23, FAM217B, DDB1, AP3M1, NCBP2AS2, SCAMP5, BACH1
